Organism: Homo sapiens
Source: Enrichr library Rummagene signatures
Set type: gene sets mined from supplementary tables of open-access papers
Resource: https://rummagene.com/

Labelled down (105):
AASDHPPT ABHD10 ACOT7 ACSL3 ADH5 AHNAK ALDH3A2 ANTXR2 AP3M1 ARID2 BARD1 CALD1 CCNE2 CCP110 CCT5 CDC25A CLDND1 CNOT6 CORO1C COX6A1 CPSF6 DCAF12 DCAF7 DDIT4L DNMT3B
DONSON DUSP6 E2F2 EGR1 ENTREP3 ERLIN1 ETV4 EXO1 GCLM GCNT3 GMPR2 GNPDA1 GPAM HAUS7 HIF1AN HS3ST1 IER5L ING3 JADE3 JPH1 KTN1 LAS1L LEPR LLPH MAMLD1
MAPK1 MCM10 MKNK2 MSI2 MTBP MXI1 NDRG1 NDUFA7 NETO2 NIPSNAP2 NRAS NT5E NUDCD1 PDLIM7 PEMT PKMYT1 PPAT PRKRA PSMB5 RAB40A RAB40AL RAB40B RAI14 RFC3 RNASE4
SAR1B SDHD SELENOT SH3BP1 SHLD2 SLC35A4 SLC39A3 SON SPRED1 SPRY4 SRPRB ST3GAL6 STX3 TBC1D20 TGFBRAP1 TMEM200A TMTC3 TPK1 TPM4 TRIOBP TSPAN13 TTF2 VAMP7 VCL VGF
WARS1 WDR76 ZCCHC9 ZNF580 ZXDC

Gene set: PMC8684752-mbc-32-ar3-s001.xlsx-2 Fold down-Supplementary Table S1 Genes Found To Have Greater Than 2-Fold Decrease After Las1L Knockdown In HCT116 Cells
Study: PMC8684752
